Organism: Homo sapiens
Source: Harmonizome dataset COMPARTMENTS Text-mining Protein Localization Evidence Scores
Set type: cellular component
Association: protein-cellular component associations from automated text-mining of biomedical literature
Measurement: association by text-mining

Genes (86):
- MAST4 (microtubule associated serine/threonine kinase family member 4)
- FMN1 (formin 1)
- DYRK1A (dual specificity tyrosine phosphorylation regulated kinase 1A)
- CLIP1 (CAP-Gly domain containing linker protein 1)
- ANLN (anillin, actin binding protein)
- KLHL2 (kelch like family member 2)
- STK38 (serine/threonine kinase 38)
- GPD1L (glycerol-3-phosphate dehydrogenase 1 like)
- BIN3 (bridging integrator 3)
- AGPS (alkylglycerone phosphate synthase)
- RANGRF (RAN guanine nucleotide release factor)
- CAMKK2 (calcium/calmodulin dependent protein kinase kinase 2)
- PKP2 (plakophilin 2)
- RAB40AL (RAB40A like)
- MYO5A (myosin VA)
- CACNA1C (calcium voltage-gated channel subunit alpha1 C)
- EDN2 (endothelin 2)
- TRPM5 (transient receptor potential cation channel subfamily M member 5)
- ARHGAP1 (Rho GTPase activating protein 1)
- SEMA3C (semaphorin 3C)
- MAP4K2 (mitogen-activated protein kinase kinase kinase kinase 2)
- RAB11B (RAB11B, member RAS oncogene family)
- RND1 (Rho family GTPase 1)
- ARHGAP18 (Rho GTPase activating protein 18)
- RAB43 (RAB43, member RAS oncogene family)
- STARD13 (StAR related lipid transfer domain containing 13)
- KIF20A (kinesin family member 20A)
- ARPC3 (actin related protein 2/3 complex subunit 3)
- CYS1 (cystin 1)
- NR2E3 (nuclear receptor subfamily 2 group E member 3)
- EXOC5 (exocyst complex component 5)
- GRIK4 (glutamate ionotropic receptor kainate type subunit 4)
- MEF2D (myocyte enhancer factor 2D)
- ERC1 (ELKS/RAB6-interacting/CAST family member 1)
- GALNS (galactosamine (N-acetyl)-6-sulfatase)
- NMS (neuromedin S)
- KLK7 (kallikrein related peptidase 7)
- PRMT5 (protein arginine methyltransferase 5)
- NMT1 (N-myristoyltransferase 1)
- CDK1 (cyclin dependent kinase 1)
- SCN5A (sodium voltage-gated channel alpha subunit 5)
- BTC (betacellulin)
- YKT6 (YKT6 vesicular SNARE protein)
- SCN4A (sodium voltage-gated channel alpha subunit 4)
- MAP4 (microtubule associated protein 4)
- RAB2A (RAB2A, member RAS oncogene family)
- KCNJ12 (potassium inwardly rectifying channel subfamily J member 12)
- MANBA (mannosidase beta)
- GJA1 (gap junction protein alpha 1)
- KCNJ10 (potassium inwardly rectifying channel subfamily J member 10)
- CPA6 (carboxypeptidase A6)
- TMOD4 (tropomodulin 4)
- SIRT7 (sirtuin 7)
- SIRT4 (sirtuin 4)
- SIRT5 (sirtuin 5)
- CENPE (centromere protein E)
- CKAP5 (cytoskeleton associated protein 5)
- SEPTIN7 (septin 7)
- HLA-E (major histocompatibility complex, class I, E)
- SIRT6 (sirtuin 6)
- CPB1 (carboxypeptidase B1)
- MEF2C (myocyte enhancer factor 2C)
- MAP2 (microtubule associated protein 2)
- CYTH1 (cytohesin 1)
- LAP3 (leucine aminopeptidase 3)
- MAPT (microtubule associated protein tau)
- PPA1 (inorganic pyrophosphatase 1)
- PTPA (protein phosphatase 2 phosphatase activator)
- SERPINA4 (serpin family A member 4)
- PIK3C2A (phosphatidylinositol-4-phosphate 3-kinase catalytic subunit type 2 alpha)
- PPP1R12A (protein phosphatase 1 regulatory subunit 12A)
- AKT1 (AKT serine/threonine kinase 1)
- PFN4 (profilin family member 4)
- PFN2 (profilin 2)
- PFN1 (profilin 1)
- DECR1 (2,4-dienoyl-CoA reductase 1)
- PYGB (glycogen phosphorylase B)
- PYGL (glycogen phosphorylase L)
- PYGM (glycogen phosphorylase, muscle associated)
- GSN (gelsolin)
- WAS (WASP actin nucleation promoting factor)
- PTCH1 (patched 1)
- UBE2H (ubiquitin conjugating enzyme E2 H)
- MDH2 (malate dehydrogenase 2)
- MDH1 (malate dehydrogenase 1)
- NSF (N-ethylmaleimide sensitive factor, vesicle fusing ATPase)

Set: cell tip
The region at either end of the longest axis of a cylindrical or elongated cell. (Gene Ontology, GO_0051286)
